Compound: cabergoline
Species: Homo sapiens
Database: Probes & Drugs

Targets (27):
- ACHE (acetylcholinesterase (Yt blood group)): biochemical pActivity 4.94
- ADRA1A (adrenoceptor alpha 1A): binding agent, antagonist; biochemical pActivity 6.5; cellular pActivity 6.54
- ADRA1B (adrenoceptor alpha 1B): binding agent
- ADRA1D (adrenoceptor alpha 1D): binding agent
- ADRA2A (adrenoceptor alpha 2A): antagonist; biochemical pActivity 7.9; cellular pActivity 6.26
- ADRA2B (adrenoceptor alpha 2B): antagonist; biochemical pActivity 7.1
- ADRA2C (adrenoceptor alpha 2C): antagonist; biochemical pActivity 7.7
- ADRB1 (adrenoceptor beta 1): binding agent
- ADRB2 (adrenoceptor beta 2): binding agent
- DRD1 (dopamine receptor D1): biochemical pActivity 7.89
- DRD2 (dopamine receptor D2): agonist, partial agonist; biochemical pActivity 9.1; drug target
- DRD3 (dopamine receptor D3): agonist, partial agonist; biochemical pActivity 9.1
- DRD4 (dopamine receptor D4): biochemical pActivity 7.89
- DRD5 (dopamine receptor D5): biochemical pActivity 7.89
- HRH1 (histamine receptor H1): biochemical pActivity 5.17
- HRH2 (histamine receptor H2): cellular pActivity 5.37
- HTR1A (5-hydroxytryptamine receptor 1A): agonist; biochemical pActivity 7.7; cellular pActivity 6.79
- HTR1B (5-hydroxytryptamine receptor 1B): agonist; biochemical pActivity 6.3
- HTR1D (5-hydroxytryptamine receptor 1D): agonist, partial agonist; biochemical pActivity 8.1
- HTR2A (5-hydroxytryptamine receptor 2A): agonist; biochemical pActivity 8.2; cellular pActivity 7.2
- HTR2B (5-hydroxytryptamine receptor 2B): agonist; biochemical pActivity 8.9; cellular pActivity 8.19
- HTR2C (5-hydroxytryptamine receptor 2C): agonist; biochemical pActivity 6.2
- HTR7 (5-hydroxytryptamine receptor 7): antagonist
- KCNH2 (potassium voltage-gated channel subfamily H member 2): biochemical pActivity 5.12
- SLC6A2 (solute carrier family 6 member 2): biochemical pActivity 4.8
- SLC6A3 (solute carrier family 6 member 3): biochemical pActivity 5.3
- SLC6A4 (solute carrier family 6 member 4): biochemical pActivity 4.63
